central nervous system myelin formation
Rattus norvegicus, Gene Ontology annotations

The process in which the wraps of cell membrane that constitute myelin are laid down around an axon by an oligodendrocyte in the central nervous system.

Identifier: GO:0032289
Synonyms: central nervous system myelin sheath formation; myelin formation in central nervous system
Parent terms: is a myelin assembly; part of central nervous system myelination
Aspect: biological process
Evidence codes: IDA direct assay; IEA electronic annotation; IEP expression pattern; ISO sequence orthology

Genes annotated directly (5):
- Abca2 (ATP binding cassette subfamily A member 2): acts upstream of or within, ISO | involved in, IDA PMID:12210128; IEA
- Ckap5 (cytoskeleton associated protein 5): acts upstream of or within, ISO
- Ercc2 (ERCC excision repair 2, TFIIH core complex helicase subunit): acts upstream of or within, ISO
- Mobp (myelin-associated oligodendrocyte basic protein): involved in, IEP PMID:9306245
- Tlr2 (toll-like receptor 2): involved in, IDA PMID:21971760

Genes annotated directly: involved in, IEA; ISO (4):
- Mag (myelin-associated glycoprotein)
- Tenm4 (teneurin transmembrane protein 4)
- Cntn1 (contactin 1)
- Mios (meiosis regulator for oocyte development)
